Organism: Mus musculus
Source: singleCellBase
Tissue: Embryonic fibroblasts

Markers, PMID 30712874 (35):
- 1700013H16Rik (RIKEN cDNA 1700013H16 gene)
- Aldoa (aldolase A, fructose-bisphosphate)
- Asns (asparagine synthetase)
- Bnip3 (BCL2/adenovirus E1B interacting protein 3)
- Calcoco2 (calcium binding and coiled-coil domain 2)
- Cen
- Chchd10 (coiled-coil-helix-coiled-coil-helix domain containing 10)
- Coxfa4l3 (cytochrome c oxidase associated subunit FA4L3)
- Cripto (cripto, EGF-CFC family member)
- Dhx16 (DEAH-box helicase 16)
- Dppa5a (developmental pluripotency associated 5A)
- Eif2s2 (eukaryotic translation initiation factor 2 subunit 2 beta)
- Fam25a (family with sequence similarity 25, member A)
- Gjb3 (gap junction protein, beta 3)
- Gm5Rhox5
- Hat1 (histone aminotransferase 1)
- Hsp90aa1 (heat shock protein 90, alpha (cytosolic), class A member 1)
- Impa2 (inositol monophosphatase 2)
- Khdc3 (KH domain containing 3, subcortical maternal complex member)
- Klf2 (Kruppel-like transcription factor 2 (lung))
- Mkrn1 (makorin, ring finger protein, 1)
- Mt1 (metallothionein 1)
- Mt2 (metallothionein 2)
- Mylpf (myosin light chain, phosphorylatable, fast skeletal muscle)
- Ooep (oocyte expressed protein)
- Prps1 (phosphoribosyl pyrophosphate synthetase 1)
- Prrc1 (proline-rich coiled-coil 1)
- Pycard (PYD and CARD domain containing)
- Rbpms2 (RNA binding protein with multiple splicing 2)
- Saa3 (serum amyloid A 3)
- Tdh (L-threonine dehydrogenase)
- Trap1a (tumor rejection antigen P1A)
- Ube2a (ubiquitin-conjugating enzyme E2A)
- Upp1 (uridine phosphorylase 1)
- Utf1 (undifferentiated embryonic cell transcription factor 1)

Cell type: Pluripotency cells, Embryonic fibroblasts
Papers: Optimal-Transport Analysis of Single-Cell Gene Expression Identifies Developmental Trajectories in Reprogramming
